GO term: organic acid:sodium symporter activity
Species: Mus musculus
Database: Gene Ontology annotations
Description: Enables the transfer of a solute or solutes from one side of a membrane to the other according to the reaction: organic acid(out) + Na+(out) = organic acid(in) + Na+(in).
Identifier: GO:0005343
Parent terms: is a solute:sodium symporter activity
Child terms with annotated genes: proline:sodium symporter activity (8); gamma-aminobutyric acid:sodium:chloride symporter activity (6); taurine:sodium symporter activity (3); bile acid:sodium symporter activity (6); L-ascorbate:sodium symporter activity (2); glycine:sodium symporter activity (7); alanine:sodium symporter activity (7); branched-chain amino acid:sodium symporter activity (2); sodium:dicarboxylate symporter activity (8); monocarboxylate:sodium symporter activity (4)
Aspect: molecular function
Evidence codes: IBA biological aspect of ancestor; IDA direct assay; IEA electronic annotation; ISO sequence orthology

Genes annotated directly (5):
- Slc13a3 (solute carrier family 13 (sodium-dependent dicarboxylate transporter), member 3): enables, ISO; ISO PMID:15836629
- Slc13a5 (solute carrier family 13 (sodium-dependent citrate transporter), member 5): enables, IDA PMID:26324167; ISO; IEA
- Slc5a12 (solute carrier family 5 (sodium/glucose cotransporter), member 12): enables, IBA
- Slc5a5 (solute carrier family 5 (sodium iodide symporter), member 5): enables, IBA
- Slc5a8 (solute carrier family 5 (iodide transporter), member 8): enables, IDA PMID:15322102; IBA

Further genes annotated to more specific terms (34):
- Slc10a1 (solute carrier family 10 (sodium/bile acid cotransporter family), member 1)
- Slc5a6 (solute carrier family 5 (sodium-dependent vitamin transporter), member 6)
- Slc6a8 (solute carrier family 6 (neurotransmitter transporter, creatine), member 8)
- Slc13a2 (solute carrier family 13 (sodium-dependent dicarboxylate transporter), member 2)
- Slc6a11 (solute carrier family 6 (neurotransmitter transporter, GABA), member 11)
- Slc6a15 (solute carrier family 6 (neurotransmitter transporter), member 15)
- Slc6a20b (solute carrier family 6 (neurotransmitter transporter), member 20B)
- Slc6a1 (solute carrier family 6 (neurotransmitter transporter, GABA), member 1)
- Slc6a7 (solute carrier family 6 (neurotransmitter transporter, L-proline), member 7)
- Slc6a6 (solute carrier family 6 (neurotransmitter transporter, taurine), member 6)
- Slc10a3 (solute carrier family 10 (sodium/bile acid cotransporter family), member 3)
- Slc10a5 (solute carrier family 10 (sodium/bile acid cotransporter family), member 5)
- Slc1a6 (solute carrier family 1 (high affinity aspartate/glutamate transporter), member 6)
- Slc6a13 (solute carrier family 6 (neurotransmitter transporter, GABA), member 13)
- Slc38a4 (solute carrier family 38, member 4)
- Slc38a7 (solute carrier family 38, member 7)
- Slc1a1 (solute carrier family 1 (neuronal/epithelial high affinity glutamate transporter, system Xag), member 1)
- Slc6a5 (solute carrier family 6 (neurotransmitter transporter, glycine), member 5)
- Slc1a7 (solute carrier family 1 (glutamate transporter), member 7)
- Slc6a17 (solute carrier family 6 (neurotransmitter transporter), member 17)
- Slc38a2 (solute carrier family 38, member 2)
- Slc1a2 (solute carrier family 1 (glial high affinity glutamate transporter), member 2)
- Slc23a2 (solute carrier family 23 (nucleobase transporters), member 2)
- Slc23a1 (solute carrier family 23 (nucleobase transporters), member 1)
- Slc6a9 (solute carrier family 6 (neurotransmitter transporter, glycine), member 9)
- Slc6a14 (solute carrier family 6 (neurotransmitter transporter), member 14)
- Slc38a1 (solute carrier family 38, member 1)
- Slc10a2 (solute carrier family 10, member 2)
- Slc10a6 (solute carrier family 10 (sodium/bile acid cotransporter family), member 6)
- Slc10a4 (solute carrier family 10 (sodium/bile acid cotransporter family), member 4)
- Slc6a12 (solute carrier family 6 (neurotransmitter transporter, betaine/GABA), member 12)
- Slc6a19 (solute carrier family 6 (neurotransmitter transporter), member 19)
- Slc1a3 (solute carrier family 1 (glial high affinity glutamate transporter), member 3)
- Slc6a20a (solute carrier family 6 (neurotransmitter transporter), member 20A)
